Organism: Saccharomyces cerevisiae S288C
Source: Gene Ontology annotations
Aspect: biological process
Evidence codes: IGI genetic interaction; IMP mutant phenotype

Genes annotated directly (7):
- HHT1 (histone H3): involved in, IMP PMID:16002464
- HHT2 (histone H3): involved in, IMP PMID:16002464
- POL5 (DNA-directed DNA polymerase): involved in, IMP PMID:12093911
- RNT1 (ribonuclease III): involved in, IMP PMID:17991894
- RSC9 (Rsc9p): involved in, IMP PMID:11931764
- TOP1 (DNA topoisomerase 1): involved in, IGI with TOP2 PMID:2436053
- TOP2 (DNA topoisomerase 2): involved in, IGI with TOP1 PMID:2436053

Further genes annotated to more specific terms (42):
- RPB10 (DNA-directed RNA polymerase core subunit RPB10)
- RPA190 (DNA-directed RNA polymerase I core subunit RPA190)
- RPA43 (DNA-directed RNA polymerase I subunit RPA43)
- RPO26 (DNA-directed RNA polymerase core subunit RPO26)
- RPA135 (DNA-directed RNA polymerase I core subunit RPA135)
- UAF30 (Uaf30p)
- TRI1 (Tri1p)
- MOT1 (DNA-binding ATPase)
- TFC3
- RPA49 (DNA-directed RNA polymerase I subunit RPA49)
- RRP7 (Rrp7p)
- RRN6 (Rrn6p)
- CKB2 (casein kinase 2 regulatory subunit CKB2)
- RPB5 (DNA-directed RNA polymerase core subunit RPB5)
- RPC19 (DNA-directed RNA polymerase core subunit RPC19)
- HHF1 (histone H4)
- TFC1
- CKA1 (casein kinase 2 catalytic subunit CKA1)
- RPA34 (DNA-directed RNA polymerase I subunit RPA34)
- HHF2 (histone H4)
- RRN9 (Rrn9p)
- RRN5 (Rrn5p)
- TFC6
- RRN7 (Rrn7p)
- TFC4
- RPA12 (DNA-directed RNA polymerase I core subunit RPA12)
- RRN11 (Rrn11p)
- RPC40 (DNA-directed RNA polymerase core subunit RPC40)
- RRN10 (Rrn10p)
- CKA2 (casein kinase 2 catalytic subunit CKA2)
- PZF1 (Pzf1p)
- CKB1 (casein kinase 2 regulatory subunit CKB1)
- SPT15 (TATA-binding protein)
- TOR1 (phosphatidylinositol kinase-related protein kinase TOR1)
- RPA14 (DNA-directed RNA polymerase I subunit RPA14)
- UTP22 (rRNA-processing protein UTP22)
- BUD27 (prefoldin-like protein)
- TFC7
- TFC8
- IFH1 (Ifh1p)
- RPC10 (DNA-directed RNA polymerase core subunit RPC10)
- RPB8 (DNA-directed RNA polymerase core subunit RPB8)

GO term: rRNA transcription
The synthesis of ribosomal RNA (rRNA), any RNA that forms part of the ribosomal structure, from a DNA template.
Identifier: GO:0009303
Parent terms: is a DNA-templated transcription; is a rRNA metabolic process
Child terms with annotated genes: nucleolar large rRNA transcription by RNA polymerase I (36); 5S class rRNA transcription by RNA polymerase III (8)
